# Dendritic cell, Decidua

Organism: Homo sapiens
Source: CellMarker 2.0
Tissue: Decidua
Condition: normal

Marker genes (8):
- HLA-DQB1 (major histocompatibility complex, class II, DQ beta 1): experiment (PMID 34168655)
- HLA-DQA1 (major histocompatibility complex, class II, DQ alpha 1): experiment (PMID 34168655)
- HLA-DRA (major histocompatibility complex, class II, DR alpha): experiment (PMID 34168655)
- HLA-DPB1 (major histocompatibility complex, class II, DP beta 1): experiment (PMID 34168655)
- CPVL (carboxypeptidase vitellogenic like): experiment (PMID 34168655)
- LGALS2 (galectin 2): experiment (PMID 34168655)
- PPT1 (palmitoyl-protein thioesterase 1): experiment (PMID 34168655)
- CD74 (CD74 molecule): experiment (PMID 34168655)

Cell Ontology: CL:0000451
Papers: The Immune Atlas of Human Deciduas With Unexplained Recurrent Pregnancy Loss. Frontiers in immunology 2021 (PMID 34168655)
